Organism: Bos taurus
Source: Gene Ontology annotations
Aspect: molecular function
Evidence codes: IBA biological aspect of ancestor; IEA electronic annotation; ISS sequence or structural similarity

Genes annotated directly (2):
- VKORC1 (vitamin K epoxide reductase complex subunit 1): enables, IEA; ISS; IBA
- VKORC1L1 (vitamin K epoxide reductase complex subunit 1 like 1): enables, IEA

GO term: vitamin-K-epoxide reductase (warfarin-sensitive) activity
Catalysis of the reaction: phylloquinol + a protein with a disulfide bond = phylloquinone + a protein with reduced L-cysteine residues.
Identifier: GO:0047057
Parent terms: is a oxidoreductase activity, acting on CH or CH2 groups, disulfide as acceptor
